Disease: microcephaly
Species: Mus musculus
Database: Alliance of Genome Resources disease annotations
Description: A congenital nervous system abnormality that is characterized by a significantly smaller than normal head in infants.
Identifier: DOID:10907
Synonyms: Congenital microcephaly; Microcephalies; microcephalus; microencephaly; Severe Congenital Microcephalies; Severe Congenital Microcephaly
Parent terms: is a congenital nervous system abnormality; is a Malformations of Cortical Development, Group I; is a Craniofacial Abnormalities
Child terms with annotated genes: pseudo-TORCH syndrome 1 (1); PHGDH deficiency (1); PSAT deficiency (1); neurodevelopmental disorder with microcephaly, absent speech, and hypotonia (1); Warburg micro syndrome (4); porencephaly (2); microcephaly with or without chorioretinopathy, lymphedema, or mental retardation (1); Feingold syndrome (3); Mowat-Wilson syndrome (1); MEHMO syndrome (2); syndromic X-linked intellectual disability Najm type (6); Christianson syndrome (1); severe combined immunodeficiency 124 (1); Seckel syndrome 1 (1); Seckel syndrome 4 (1); Seckel syndrome 2 (1); Arboleda-Tham syndrome (1); primary microcephaly (37); Zaki syndrome (1); spastic tetraplegia, thin corpus callosum, and progressive microcephaly (1); neurodevelopmental disorder with microcephaly, ataxia, and seizures (1); Li-Takada-Miyake syndrome (1); neurodevelopmental disorder with ataxia and brain abnormalities (1); neurodevelopmental disorder with dysmorphic facies, brain anomalies, and seizures (1); microcephaly, epilepsy, and diabetes syndrome (2); neurodevelopmental disorder with microcephaly, cortical malformations, and spasticity (1); Neu-Laxova syndrome 1 (1); mandibulofacial dysostosis, Guion-Almeida type (1); microcephaly, seizures, and developmental delay (1); spondyloepimetaphyseal dysplasia, Genevieve-type (1); mosaic variegated aneuploidy syndrome (7); Galloway-Mowat syndrome (11); microcephaly, growth deficiency, seizures, and brain malformations (1); neurodevelopmental disorder with microcephaly, cataracts, and renal abnormalities (1); intellectual developmental disorder with abnormal behavior, microcephaly, and short stature (1); complex cortical dysplasia with other brain malformations 15 (1); microcephaly-micromelia syndrome (1); Stromme syndrome (1); infantile cerebral and cerebellar atrophy with postnatal progressive microcephaly (1); Kaufman oculocerebrofacial syndrome (1); Cohen syndrome (3); cleft palate, cardiac defects, and intellectual disability (1); syndromic microphthalmia 13 (1); linear skin defects with multiple congenital anomalies 2 (1); CK syndrome (1); Filippi syndrome (1); lissencephaly 3 (8); lissencephaly 4 (1); lissencephaly 6 (1); Microcephalic Osteodysplastic Primordial Dwarfism (1); Microcephaly and Chorioretinopathy (3); Microcephaly, Growth Restriction, and Increased Sister Chromatid Exchange (3)
Evidence codes: IEA electronic annotation; TAS traceable author statement

Associated genes (87):
- Aars1 (alanyl-tRNA synthetase 1): implicated via orthology, IEA based on ALA1 (Sce)
- Aars2 (alanyl-tRNA synthetase 2, mitochondrial): implicated via orthology, IEA based on ALA1 (Sce)
- Adarb1 (adenosine deaminase, RNA-specific, B1): implicated via orthology, IEA based on ADARB1 (Hsa)
- Ankle2 (ankyrin repeat and LEM domain containing 2): implicated via orthology, IEA based on Ankle2 (Dme)
- Asns (asparagine synthetase): implicated via orthology, IEA based on ASNS (Hsa)
- Aspm (abnormal spindle microtubule assembly): implicated, TAS (Aspm<tm1(cre)Mrc>) PMID:26581405; TAS (Aspm<Gt(AA0137)Wtsi>) PMID:20823249; TAS (Aspm<Gt(AJ0069)Wtsi>) PMID:20823249 | implicated via orthology, IEA based on asp (Dme), aspm (Dre), aspm-1 (Cel)
- Atp1a2 (ATPase, Na+/K+ transporting, alpha 2 polypeptide): implicated via orthology, IEA based on ATP1A2 (Hsa)
- Auts2 (autism susceptibility candidate 2): implicated via orthology, IEA based on auts2a (Dre)
- Cars1 (cysteinyl-tRNA synthetase 1): implicated via orthology, IEA based on CARS1 (Hsa), CRS1 (Sce)
- Ccdc32 (coiled-coil domain containing 32): implicated via orthology, IEA based on CCDC32 (Hsa)
- Cdk5rap2 (CDK5 regulatory subunit associated protein 2): implicated, TAS (Cdk5rap2<an>) PMID:20460369 | implicated via orthology, IEA based on CDK5RAP2 (Hsa), cnn (Dme)
- Cenpt (centromere protein T): implicated via orthology, IEA based on CENPT (Hsa)
- Chka (choline kinase alpha): implicated via orthology, IEA based on CKI1 (Sce)
- Chkb (choline kinase beta): implicated via orthology, IEA based on CKI1 (Sce)
- Cit (citron): implicated via orthology, IEA based on Cit (Rno)
- Copb1 (coatomer protein complex, subunit beta 1): implicated via orthology, IEA based on COPB1 (Hsa)
- Copb2 (COPI coat complex subunit beta 2): implicated, TAS PMID:29036432
- Cpap (centrosome assembly and centriole elongation protein): implicated via orthology, IEA based on Sas-4 (Dme)
- Ctu2 (cytosolic thiouridylase subunit 2): implicated via orthology, IEA based on CTU2 (Hsa)
- Dhx37 (DEAH-box helicase 37): implicated via orthology, IEA based on ECM16 (Sce)
- Diaph1 (diaphanous related formin 1): implicated via orthology, IEA based on dia (Dme)
- Diaph2 (diaphanous related formin 2): implicated via orthology, IEA based on dia (Dme)
- Diaph3 (diaphanous related formin 3): implicated via orthology, IEA based on dia (Dme)
- Dna2 (DNA replication helicase/nuclease 2): implicated via orthology, IEA based on DNA2 (Sce)
- Dnmt3a (DNA methyltransferase 3A): implicated via orthology, IEA based on DNMT3A (Hsa)
- Dohh (deoxyhypusine hydroxylase/monooxygenase): implicated via orthology, IEA based on DOHH (Hsa)
- Dtymk (deoxythymidylate kinase): implicated via orthology, IEA based on DTYMK (Hsa)
- Dync1i2 (dynein cytoplasmic 1 intermediate chain 2): implicated via orthology, IEA based on DYNC1I2 (Hsa)
- Eftud2 (elongation factor Tu GTP binding domain containing 2): implicated via orthology, IEA based on EFTUD2 (Hsa)
- Eif5a (eukaryotic translation initiation factor 5A): implicated via orthology, IEA based on EIF5A (Hsa)
- Esco2 (establishment of sister chromatid cohesion N-acetyltransferase 2): implicated via orthology, IEA based on ESCO2 (Hsa)
- Etnk1 (ethanolamine kinase 1): implicated via orthology, IEA based on CKI1 (Sce)
- Etnk2 (ethanolamine kinase 2): implicated via orthology, IEA based on CKI1 (Sce)
- Exoc7 (exocyst complex component 7): implicated via orthology, IEA based on exoc7 (Dre)
- Exosc1 (exosome component 1): implicated via orthology, IEA based on CSL4 (Sce)
- Fam20c (FAM20C, golgi associated secretory pathway kinase): implicated via orthology, IEA based on FAM20C (Hsa)
- Igf1 (insulin-like growth factor 1): implicated via orthology, IEA based on IGF1 (Hsa)
- Katnb1 (katanin p80 (WD40-containing) subunit B 1): implicated via orthology, IEA based on kat80 (Dme)
- Kcna4 (potassium voltage-gated channel, shaker-related subfamily, member 4): implicated via orthology, IEA based on KCNA4 (Hsa)
- Kif20b (kinesin family member 20B): implicated, TAS (Kif20b<magoo>) PMID:28359322
- Mad1l1 (MAD1 mitotic arrest deficient 1-like 1): implicated via orthology, IEA based on Mad1 (Dme)
- Mad2l1 (MAD2 mitotic arrest deficient-like 1): implicated via orthology, IEA based on mad2 (Dme)
- Manf (mesencephalic astrocyte-derived neurotrophic factor): implicated via orthology, IEA based on MANF (Hsa)
- Mapkbp1 (mitogen-activated protein kinase binding protein 1): implicated via orthology, IEA based on Wdr62 (Dme)
- Mcph1 (microcephaly, primary autosomal recessive 1): implicated, TAS (Mcph1<Gt(RRO608)Byg>) PMID:20169082 | implicated via orthology, IEA based on MCPH1 (Dme), MCPH1 (Hsa)
- Mfsd2a (MFSD2 lysolipid transporter A, lysophospholipid): implicated via orthology, IEA based on mfsd2aa (Dre)
- Msmo1 (methylsterol monoxygenase 1): implicated via orthology, IEA based on MSMO1 (Hsa)
- Nars1 (asparaginyl-tRNA synthetase 1): implicated via orthology, IEA based on NARS1 (Hsa)
- Nde1 (nudE neurodevelopment protein 1): implicated via orthology, IEA based on NDE1 (Hsa)
- Nsd1 (nuclear receptor-binding SET-domain protein 1): implicated via orthology, IEA based on NSD1 (Hsa)
- Odf2 (outer dense fiber of sperm tails 2): implicated via orthology, IEA based on odf2a (Dre)
- Plaa (phospholipase A2, activating protein): implicated via orthology, IEA based on PLAA (Hsa)
- Plekhg2 (pleckstrin homology and RhoGEF domain containing G2): implicated via orthology, IEA based on PLEKHG2 (Hsa)
- Ppil1 (peptidylprolyl isomerase (cyclophilin)-like 1): implicated, TAS (Ppil1<em3Jgg>) PMID:33220177; TAS (Ppil1<em4Jgg>) PMID:33220177
- Ppp1r15b (protein phosphatase 1, regulatory subunit 15B): implicated via orthology, IEA based on PPP1R15B (Hsa)
- Prune1 (prune exopolyphosphatase): implicated via orthology, IEA based on PRUNE1 (Hsa)
- Psmb1 (proteasome (prosome, macropain) subunit, beta type 1): implicated via orthology, IEA based on PSMB1 (Hsa), psmb1 (Dre)
- Pus7 (pseudouridylate synthase 7): implicated via orthology, IEA based on PUS7 (Sce)
- Rad50 (RAD50 double strand break repair protein): implicated via orthology, IEA based on RAD50 (Hsa)
- Rttn (rotatin): implicated via orthology, IEA based on RTTN (Hsa)
- Slc25a19 (solute carrier family 25 (mitochondrial thiamine pyrophosphate carrier), member 19): implicated via orthology, IEA based on SLC25A19 (Hsa)
- Smpd4 (sphingomyelin phosphodiesterase 4): implicated via orthology, IEA based on SMPD4 (Hsa)
- Spop (speckle-type BTB/POZ protein): implicated via orthology, IEA based on SPOP (Hsa)
- Spopfm2 (speckle-type BTB/POZ protein family member 2): implicated via orthology, IEA based on SPOP (Hsa)
- Spopfm3 (speckle-type BTB/POZ protein family member 3): implicated via orthology, IEA based on SPOP (Hsa)
- Stambp (STAM binding protein): implicated via orthology, IEA based on STAMBP (Hsa)
- Stil (Scl/Tal1 interrupting locus): implicated via orthology, IEA based on stil (Dre)
- Tcp10a (t-complex protein 10a): implicated via orthology, IEA based on Sas-4 (Dme)
- Tcp10b (t-complex protein 10b): implicated via orthology, IEA based on Sas-4 (Dme)
- Tcp10c (t-complex protein 10c): implicated via orthology, IEA based on Sas-4 (Dme)
- Tdpoz1 (TD and POZ domain containing 1): implicated via orthology, IEA based on SPOP (Hsa)
- Tdpoz2 (TD and POZ domain containing 2): implicated via orthology, IEA based on SPOP (Hsa)
- Tdpoz3 (TD and POZ domain containing 3): implicated via orthology, IEA based on SPOP (Hsa)
- Tdpoz4 (TD and POZ domain containing 4): implicated via orthology, IEA based on SPOP (Hsa)
- Tdpoz5 (TD and POZ domain containing 5): implicated via orthology, IEA based on SPOP (Hsa)
- Tdpoz6 (TD and POZ domain containing 6): implicated via orthology, IEA based on SPOP (Hsa)
- Tdpoz8 (TD and POZ domain containing 8): implicated via orthology, IEA based on SPOP (Hsa)
- Tdpoz9 (TD and POZ domain containing 9): implicated via orthology, IEA based on SPOP (Hsa)
- Trmt10a (tRNA methyltransferase 10A): implicated via orthology, IEA based on TRM10 (Sce), TRMT10A (Hsa)
- Tti1 (TELO2 interacting protein 1): implicated via orthology, IEA based on TTI1 (Hsa)
- Tuba1a (tubulin, alpha 1A): implicated via orthology, IEA based on TUBA1A (Hsa)
- Tubb5 (tubulin, beta 5 class I): implicated, TAS (Tubb5<tm1.1Dak>) PMID:26903504; TAS (Tubb5<tm2.1Dak>) PMID:26903504
- Wars1 (tryptophanyl-tRNA synthetase1): implicated via orthology, IEA based on WARS1 (Hsa)
- Wdfy3 (WD repeat and FYVE domain containing 3): implicated via orthology, IEA based on WDFY3 (Hsa)
- Wdr62 (WD repeat domain 62): implicated via orthology, IEA based on Wdr62 (Dme), wdr62 (Dre)
- Wdr81 (WD repeat domain 81): implicated via orthology, IEA based on Wdr81 (Dme)
- Xrcc4 (X-ray repair complementing 4): implicated via orthology, IEA based on XRCC4 (Hsa)

Further genes annotated to more specific terms (104):
- Ier3ip1 (immediate early response 3 interacting protein 1)
- Nup37 (nucleoporin 37)
- Ocln (occludin)
- Nup133 (nucleoporin 133)
- Rab3gap1 (RAB3 GTPase activating protein subunit 1)
- Flvcr1 (feline leukemia virus subgroup C cellular receptor 1)
- Slf2 (SMC5-SMC6 complex localization factor 2)
- Meis2 (Meis homeobox 2)
- Tprkb (Tp53rk binding protein)
- Tuba1c (tubulin, alpha 1C)
- Cask (calcium/calmodulin dependent serine protein kinase)
- Trp53rka (transformation related protein 53 regulating kinase A)
- Mycn (Mycn proto-oncogene, bHLH transcription factor)
- Pdcd6ip (programmed cell death 6 interacting protein)
- Kif11 (kinesin family member 11)
- Mycs (myc-like oncogene, s-myc protein)
- Hmgb3 (high mobility group box 3)
- Zeb2 (zinc finger E-box binding homeobox 2)
- Ncapd3 (non-SMC condensin II complex, subunit D3)
- Csnk1a1 (casein kinase 1, alpha 1)
- Rab18 (RAB18, member RAS oncogene family)
- Gtf3c3 (general transcription factor IIIC, polypeptide 3)
- Vps13b (vacuolar protein sorting 13B)
- Smc5 (structural maintenance of chromosomes 5)
- Cdk6 (cyclin dependent kinase 6)
- Vps13c (vacuolar protein sorting 13C)
- Kif14 (kinesin family member 14)
- Tmx2 (thioredoxin-related transmembrane protein 2)
- Csnk1d (casein kinase 1, delta)
- Ncapd2 (non-SMC condensin I complex, subunit D2)
- Ncaph (non-SMC condensin I complex, subunit H)
- Nans (N-acetylneuraminic acid synthase (sialic acid synthase))
- Eif2s3x (eukaryotic translation initiation factor 2, subunit 3, structural gene X-linked)
- Tuba4a (tubulin, alpha 4A)
- Cep152 (centrosomal protein 152)
- Slc1a4 (solute carrier family 1 (glutamate/neutral amino acid transporter), member 4)
- Donson (downstream neighbor of SON)
- Tubal3 (tubulin, alpha-like 3)
- Wdfy4 (WD repeat and FYVE domain containing 4)
- Osgep (O-sialoglycoprotein endopeptidase)
- Plk4 (polo like kinase 4)
- Rpl10l (ribosomal protein L10-like)
- Rrp7a (ribosomal RNA processing 7 homolog A)
- Zfp335 (zinc finger protein 335)
- Cep57 (centrosomal protein 57)
- Atr (ataxia telangiectasia and Rad3 related)
- Kat6a (K(lysine) acetyltransferase 6A)
- Bub1b (BUB1B, mitotic checkpoint serine/threonine kinase)
- Nsmce2 (NSE2/MMS21 homolog, SMC5-SMC6 complex SUMO ligase)
- Eif2s3y (eukaryotic translation initiation factor 2, subunit 3, structural gene Y-linked)
- Psat1 (phosphoserine aminotransferase 1)
- Tubgcp2 (tubulin, gamma complex component 2)
- Gemin4 (gem nuclear organelle associated protein 4)
- Phgdh (3-phosphoglycerate dehydrogenase)
- Nsdhl (NAD(P) dependent steroid dehydrogenase-like)
- Pnkp (polynucleotide kinase 3'- phosphatase)
- Cenpe (centromere protein E)
- Tbc1d20 (TBC1 domain family, member 20)
- Nup107 (nucleoporin 107)
- Pcnt (pericentrin (kendrin))
- Tuba3b (tubulin, alpha 3B)
- Sars1 (seryl-tRNA synthetase 1)
- Yipf5 (Yip1 domain family, member 5)
- Col4a1 (collagen, type IV, alpha 1)
- Lmnb2 (lamin B2)
- Col4a2 (collagen, type IV, alpha 2)
- Lage3 (L antigen family, member 3)
- Trappc14 (trafficking protein particle complex 14)
- Trip13 (thyroid hormone receptor interactor 13)
- Wdr4 (WD repeat domain 4)
- Mirc1
- Sass6 (SAS-6 centriolar assembly protein)
- Nhej1 (non-homologous end joining factor 1)
- Knl1 (kinetochore scaffold 1)
- Rpl10 (ribosomal protein L10)
- Ube3b (ubiquitin protein ligase E3B)
- Gon4l (gon-4 like)
- Cep135 (centrosomal protein 135)
- Cenpf (centromere protein F)
- Tuba1b (tubulin, alpha 1B)
- Gon7 (GON7 subunit of KEOPS complex)
- Wdr73 (WD repeat domain 73)
- Cox7b (cytochrome c oxidase subunit 7B)
- Ptpmt1 (protein tyrosine phosphatase, mitochondrial 1)
- Rab3gap2 (RAB3 GTPase activating protein subunit 2)
- Rbbp8 (retinoblastoma binding protein 8, endonuclease)
- Blm (Bloom syndrome, RecQ like helicase)
- Tuba3a (tubulin, alpha 3A)
- Tubgcp6 (tubulin, gamma complex component 6)
- Ckap2l (cytoskeleton associated protein 2-like)
- Bub1 (BUB1, mitotic checkpoint serine/threonine kinase)
- Phc1 (polyhomeotic 1)
- Slc9a6 (solute carrier family 9 (sodium/hydrogen exchanger), member 6)
- Tubgcp4 (tubulin, gamma complex component 4)
- Vps13a (vacuolar protein sorting 13A)
- Csnk1e (casein kinase 1, epsilon)
- Yrdc (yrdC domain containing (E.coli))
- Cdk4 (cyclin dependent kinase 4)
- Wls (wntless WNT ligand secretion mediator)
- Tuba8 (tubulin, alpha 8)
- Med17 (mediator complex subunit 17)
- Lmnb1 (lamin B1)
- Cenatac (centrosomal AT-AC splicing factor)
- Trp53rkb (transformation related protein 53 regulating kinase B)
